Organism: Homo sapiens
Source: ChEA3, Enrichr query co-occurrence library
Content: the 300 genes that most often appear with the factor in gene lists submitted for enrichment analysis

Co-occurring genes (299):
NCOA3, TRAF3, PXDN, FASN, HOOK2, NCOR2, LRIG1, SRCAP, BHLHE40, PKN1, POLR1G, LARP1, AURKB, GNPDA1, DDR2, ATP2A2, HHAT, DNPEP, FOXK1, PDPK1, KPNB1, PLEC, AHNAK, POLR1B, PKM,
IGF1R, HMGA1, HOOK1, FLNB, SLC7A5, EPRS1, CUX1, CTDSP2, MYBBP1A, GATAD2A, FANCA, EEF2, AGO2, NFIC, RTN4, HUWE1, MRTFA, TOP2A, ANKRD11, MRPS7, ARID1A, NSD2, RERE, ARID1B, P4HB,
KPNA2, IQSEC1, CELSR1, FEM1C, DDX21, NOLC1, HNRNPU, TFRC, BRD4, PARP1, PRNP, RREB1, MYC, PITRM1, SRRM2, CHD7, WNK1, MYH9, CHD6, EGR1, SMARCA4, KLF6, JUN, ILF3, ACACA,
MPRIP, LDLR, SMARCC1, SFPQ, IRF2BP2, ACLY, ATXN2, GSE1, EIF3B, MLF2, KHSRP, ZMYND8, BPTF, TRIO, PTBP1, PRRC2B, FOSL2, NUP153, GAPDH, FOXO3, NCOR1, SPTBN1, LMNA, YWHAZ, NUCLEOLIN,
ITM2C, PTK2, SRSF2, ZMIZ1, LRRFIP1, AKT1, ACOD1, ALDOA, TMPO, NAP1L1, DPYSL2, MEF2D, SRSF1, ASAP1, PRKCSH, FOXP1, SLC3A2, ENO1, CCND1, RPTOR, MCM7, CREBBP, FSCN1, G3BP1, RUNX1,
DDIT4, NF1, RRM2, TRIM28, ZFHX3, ARHGDIA, DLEC1, AKAP12, MKNK2, PRKCA, ATXN1, HNRNPA2B1, CHD4, SLC2A1, RAD23B, HSPA8, XPO1, MBNL1, PTEN, DNMT1, CD44, STMN1, TCF7L1, AFF4, TUBB2A,
UBTF, PPP6R3, DIDO1, SERBP1, IARS1, MAP4K4, PSMA7, HSP90AA1, EIF4G1, ACTG1, CDKN1A, CANX, GNAS, HSPH1, MKI67, TBCD, STIP1, SLC25A21, GNB1, NASP, RCC2, LCOR, SPEN, RNASE12, VEGFA,
SLC1A5, GTPBP4, SOS1, JUNB, NPM1, NIPBL, PIGU, ELAVL1, USP36, CDK13, LMNB1, NOP2, PLPPR3, KIF1B, CDV3, ZBTB7A, SPAG9, BAZ1A, DYNC1H1, MYCBP2, IGF2R, GIT1, HNRNPC, CAMSAP1, SET,
NR5A1, DHX8, FLNA, MAPK1, PKP4, PTP4A2, TNRC6B, HSP90AB1, MACF1, DDOST, SQSTM1, PABPC1, HDAC4, MELTF, CTPS1, TLE3, MTA1, SREBF2, LBR, UBAP2L, SLC7A1, BAZ1B, CSNK1D, YWHAG, DOT1L,
SOAT2, USP7, RSL1D1, TNK2, PCDHB16, PMEPA1, STAT3, AK2, CBX5, DHX15, GLS2, HIPK2, SMC4, EZH2, ACTN1, LMNB2, SRMS, MCM4, HNRNPM, SH3PXD2A, HDGF, RAN, ACTB, TRA2B, POLR2D,
NR3C1, BAZ2A, CCT3, PTPRF, MRPS12, LDHA, TNS3, ZEB1, PPRC1, VIM, HNRNPD, YBX3, NFIX, AZIN1, BAIAP2, ASPH, NFIB, NEDD4L, JARID2, BRCA1, KLC1, AGAP1, CAND1, ABR, POLR2A,
GSK3B, USP32, ITGB1, CLUH, PFKFB3, TOP1, FNDC3B, RPRD2, IRS2, TCF12, PIP5K1C, MYO18A, LASP1, FKBP5, EFNA2, TFDP1, SMAD3, TEAD1, NACC1, SLC38A2, ZNF148, CORO1C, BCLAF1, AKAP1

Transcription factor: FOXK2 (forkhead box K2)
